# hypersecretion of corticosterone

Organism: Mus musculus
Source: Mouse Genome Informatics, Mammalian Phenotype annotations of single-gene genotypes

increased release of this adrenocortical steroid that induces glycogen deposition and regulates sodium conservation and potassium secretion

Genes whose perturbation gives this phenotype (4):
- Pla2g10 (phospholipase A2, group X): Pla2g10<tm1Itl>/Pla2g10<tm1Itl> PMID:20421306
- Drd2 (dopamine receptor D2): Drd2<tm1Ebo>/Drd2<tm1Ebo> PMID:9717839
- Lep (leptin): Lep<ob>/Lep<ob> PMID:6393185
- Apoe (apolipoprotein E): Apoe<tm1Unc>/Apoe<tm1Unc> PMID:10684907

Identifier: MP:0001744
Parent terms: is a abnormal adrenal gland secretion
